Set: PMC6792267-13059 2019 1818 MOESM7 ESM.xlsx-top CGI Probe DM Method fdr5-Unnamed 1 DMPK
Species: Homo sapiens
Database: Enrichr library Rummagene kinases
Study: PMC6792267
Set type: gene sets mined from supplementary tables of open-access papers
Resource: https://rummagene.com/

Genes (605):
ABL1, ABT1, ACAP3, ACP6, ACSF3, ACTL7B, ACVRL1, ADAM10, ADAMTS14, ADAMTSL4, ADAR, ADGRB2, ADRA2C, AEBP2, AFAP1, AGRN, AJUBA, AK1, ALDH9A1, ALPG, ALPI, ALPP, ANKDD1A, ANKRD11, AOPEP,
AP2A2, APOBR, ARAP1, ARF1, ARF5, ARHGAP12, ARHGEF17, ARHGEF18, ARHGEF28, ARIH1, ARL8B, ARMC2, ARMC9, ASIC3, ASPNAT, ASPSCR1, ATMIN, ATP5MC1, ATP6V0A1, ATP6V0C, ATP6V0E1, ATP9A, ATP9B, ATR, ATXN1L,
ATXN7L2, AURKAIP1, B2M, BAIAP2, BAIAP3, BANP, BARD1, BCDIN3D, BECN1, BEND3, BHLHE41, BLOC1S4, BLTP3B, BRAF, BRD1, BRD9, BRI3BP, BRSK2, BTBD9, BTF3, BUB3, CACNA1A, CACNA1H, CACNB1, CACNG2,
CADM2, CALCOCO2, CAMTA2, CARD14, CARS1, CBFA2T3, CBX4, CCDC167, CCDC178, CCDC71, CCNI, CCP110, CCT2, CD151, CD274, CD63, CD81, CDK5R2, CENPV, CEP350, CEP72, CFAP300, CHD1L, CHKA, CHPF2,
CHPT1, CHRNB2, CHST13, CHST8, CIAO2A, CISH, CLSTN1, CNN2, CNNM4, COASY, COMTD1, COPRS, COQ10A, COQ3, COX17, COX6B2, CPNE3, CPSF6, CRHR2, CRTC3, CRY2, CRYBG2, CSNK1G2, CSRNP2, CSTB,
CTDP1, CTDSP1, CTTN, CUX1, CYB561D1, CYCS, CYP27B1, CYP2A13, CYP2A6, CYP2A7, CYP2D6, CYP2D7, CYP2U1, DAB1, DACT1, DAZAP2, DCPS, DCUN1D5, DDX18, DENND1A, DIMT1, DIP2C, DMRTA2, DMRTB1, DNAJA2,
DNLZ, DOHH, DOK6, DPM3, DRC5, DRG2, DSCAML1, DSCC1, DUSP5, DVL1, DVL1P1, DYNC2I1, DYNLRB1, DYRK2, EEF1E1, EIF4EBP2, EIPR1, ELAC2, EML6, ENC1, ENTPD6, EPHA8, ERC2, ERCC2, ERG,
ERI1, ERI3, ESCO1, ETAA1, ETV6, EXOC2, EXOC7, EXOSC6, F2R, FA2H, FAM133A, FAM133B, FANCC, FASN, FBXL15, FBXL5, FCGRT, FEM1A, FEZF1, FEZF2, FGF9, FGFRL1, FHOD1, FKBP3, FNIP1,
FOSB, FOSL1, FOXRED2, FRMD8, FRMD8P1, FRS2, FXYD5, GAL3ST1, GALNT13, GALNT16, GALNT3, GATA2, GATA4, GATD3, GBE1, GDF6, GIGYF2, GJA8, GK5, GLRA1, GNA11, GNAI1, GNAT1, GPR107, GPR161,
GPR68, GRAMD4, GREB1, GSE1, GSTO2, GTF2IRD1, GTF3C6, H2AX, HAPLN2, HCFC2, HDAC4, HELLS, HEMK1, HERC2, HERC3, HERPUD2, HIPK1, HIPK3, HNRNPU, HSD17B1, HSP90AB1, HSP90AB3P, HTR6, HTRA4, ICA1L,
ICAM1, ILF2, INPP1, INPP5A, INSIG2, INTS10, INTS11, IRF1, IRF2BP1, IRF2BPL, ITGAV, ITPRIP, IVNS1ABP, JAKMIP3, JUP, KATNBL1, KCMF1, KCNG4, KCNH6, KCNJ2, KCNJ6, KCNQ2, KCNQ3, KCNV1, KDM4B,
KDM6B, KIAA1549, KIF17, KIF26A, KLF13, KLF16, KLHDC9, KLHL9, KNDC1, KRCC1, LASP1, LBR, LCOR, LDLRAD3, LGR5, LMF1, LONRF1, LRP4, LRP5, LRRC59, LTBP4, LTC4S, LY6H, LY9, LZTS2,
MAD1L1, MAGI2, MAP1S, MAP2K2, MAP3K10, MAP3K5, MAST3, MATR3, MBOAT2, MCFD2, MCM10, MCUR1, ME2, MED4, MEGF9, MIER2, MIMS2, MLLT3, MON1A, MPST, MRGPRE, MRPL23, MRPL42, MRPS9, MTCL2,
MTFP1, MTPAP, MTRES1, MUC5B, MYLK, MYO9B, NAA38, NABP2, NADK, NADK2, NARF, NCLN, NCOR2, NEK2, NET1, NF1, NFATC1, NFIC, NFKBID, NHSL3, NIPA1, NISCH, NOCT, NOL4L, NOL7,
NOM1, NPAS1, NPFFR2, NPR3, NPTX1, NR1D2, NSD1, NSMAF, NSMF, NT5DC3, NTN3, NTSR1, NUFIP2, NWD2, OLFM2, ONECUT1, OSBPL7, OTULIN, OTULINL, P2RX3, PABPC1, PABPC3, PARD3, PAX5, PCCB,
PCDHB7, PCGF6, PCNT, PDCL3, PDE10A, PELI1, PHF2, PHLPP1, PHPT1, PIK3CG, PIP5K1C, PITRM1, PLA2G15, PLEKHA5, PLGRKT, PLXNA2, POMK, PPA2, PPFIA3, PPIA, PPP1R9B, PPP3CC, PRELID3B, PRKCI, PRKCZ,
PRMT2, PRR12, PSMA5, PSMC4, PTDSS2, PTPRN2, PTPRS, PYGB, QTRT1, RAB21, RAB3A, RAB3IP, RAB40C, RAB4B, RABGEF1, RAC3, RAD21, RAI1, RALGAPA1, RALGAPB, RARG, RASA3, RASSF1, RAVER1, RAX,
RBM15, RBM46, RDH14, RFX2, RHOT1, RIC8A, RMND5B, RNF126, RNF216, RNF39, RNFT1, RNPC3, RPAP1, RPF1, RPH3AL, RPL26, RPL26L1, RPL37, RPS26, RPS26P11, RPTOR, RRP1, RTN2, RWDD1, RYR1,
S100A6, S1PR2, SAE1, SAR1A, SAXO6, SBNO2, SCARA5, SCLY, SCN4B, SCOC, SCRN1, SGO1, SGSM3, SGTA, SHANK2, SHC2, SKI, SKIL, SLC12A7, SLC22A16, SLC27A4, SLC35D1, SLC35E3, SLC38A10, SLC4A8,
SLC6A15, SLC6A19, SLC6A3, SLC7A2, SMAD4, SMAD7, SMARCA4, SMARCD2, SNORC, SNUPN, SNX14, SNX6, SOD2, SPAG7, SPEN, SRCAP, SRRM1, SS18, SSU72, ST14, ST3GAL3, STARD10, STK32C, STK39, STOM,
STRN, SUMF1, SUSD6, SUZ12, TACSTD2, TAF3, TAF4, TAFA4, TALDO1, TAS1R2, TBC1D15, TBC1D16, TBC1D22A, TBL3, TBPL1, TBX15, TDG, TDRD3, TECR, TEFM, TEX29, TFEB, TFR2, THOP1, THUMPD3,
TIGAR, TLL2, TMEM160, TMEM259, TMEM44, TMPRSS9, TNRC18, TOR4A, TP53RK, TPK1, TRAF7, TRAK1, TRAPPC9, TRIM26, TRIO, TROAP, TRPC4AP, TRPM2, TSLIG3C, TSPAN3, TTLL7, TUBB, TUBGCP3, TYSND1, UBA2,
UBAC2, UBE2J2, UHRF2, UNC13A, UNC5A, UNKL, USP30, VGLL4, VIPR1, VIPR2, VWA1, WBP2NL, WDR1, WDR18, WDR37, WDR43, WRNIP1, WSCD1, XPO7, YBX3, YIPF4, YTHDC1, YWHAZ, YY1, ZBTB22,
ZBTB40, ZBTB47, ZBTB7B, ZC3H11A, ZC3H11B, ZC3H12A, ZC3H15, ZCCHC2, ZDHHC14, ZFAND2A, ZFPM1, ZFTRAF1, ZGLP1, ZNF121, ZNF213, ZNF274, ZNF341, ZNF346, ZNF445, ZNF513, ZNF557, ZNF558, ZNF668, ZNF689, ZNF764,
ZNF780A, ZNF784, ZPR1, ZSCAN18, ZSWIM2
